Curated Gene Ontology annotations of one organism
Evidence codes: IPI physical interaction

identical protein binding (molecular function, GO:0042802)
- amphB (AmphB): enables, IPI with UniProtKB:Q93NW7 PMID:20696392

Organism: Streptomyces nodosus
